GO term: cellular stress response to acid chemical
Species: Candida tropicalis MYA-3404
Database: Gene Ontology annotations
Description: Any process that results in a change in state or activity of a cell (in terms of movement, secretion, enzyme production, gene expression, etc.) as a result of a disturbance in cellular homeostasis caused by the chemical structure of the anion portion of a dissociated acid (rather than the acid acting as a proton donor). The acid chemical may be in gaseous, liquid or solid form.
Identifier: GO:0097533
Parent terms: is a stress response to acid chemical; part of cellular response to stress; part of cellular response to acid chemical
Aspect: biological process
Evidence codes: IEA electronic annotation

Genes annotated directly (1):
- CRZ1 (DNA-binding transcription factor): acts upstream of or within, IEA
